Kinase: EIF2AK3 (eukaryotic translation initiation factor 2 alpha kinase 3)
Species: Homo sapiens
Database: KEA3, Cheng.PPI library
Content: binding partners compiled by Cheng and colleagues

Interacting proteins (10):
NFE2L2, BCL6, DNAJC3, COPS5, IKBKB, HSP90B1, RHBDL3, HSP90AA1, HSPA5, EIF2S1
